Organism: Homo sapiens
Source: Harmonizome dataset Pathway Commons Protein-Protein Interactions
Set type: interacting protein
Association: protein-protein associations from low-throughput or high-throughput protein-protein interaction data
Measurement: association by data aggregation

Genes (1509):
GANAB, MYCN, TOPBP1, CLCN3, VDAC2, WIPF1, TUFM, AHNAK, PPT1, MRPS34, UQCR10, IGF2BP2, CYP2U1, GABRR1, SKP1, RBM4, NFIL3, EPAS1, STOM, DRG2, CCT5, M6PR, CBX5, DYNC1LI1, MXD1,
IK, NR6A1, CRIPT, CSDE1, CWC27, IMMT, PCF11, PMM2, HNRNPA1, DHX58, SMTN, BLOC1S1, ANLN, ACSS2, C9orf43, HSP90B1, GMIP, SHPK, ROBO2, RCOR3, NAV2, ASAH1, PSMG1, CALD1, MANF,
HACL1, PSMD3, ITGB3BP, AGPAT1, SDF4, ATF4, RECQL5, AP4E1, KIF25, PCBP2, SLC1A4, H2AX, MFNG, ATF6B, PPP1CB, PIM1, NUFIP1, TAF9, MTOR, PSMB7, PCBP1, POLE, ZBTB18, AKAP8, PTPN6,
CASP8AP2, LIMS1, SQLE, TRMT13, ZKSCAN5, ZNF410, PLEKHH1, TSEN34, ST6GALNAC4, SHANK2, ADNP, OSGEP, AASS, SAP18, CTPS1, MRTFA, MAD2L1, SEC31A, RIN3, YWHAQ, TROAP, AJAP1, POLH, EIF4A1, METTL13,
LMNA, CCT8, MYO9A, PCM1, PRR3, BRWD1, PRR11, TDG, CLN3, MPHOSPH8, RAB5IF, H6PD, CSTF2, CCNT1, PSMA5, HSF2BP, ERP44, ARL1, FTH1, ASS1, LGALS1, SLC25A10, CD6, CXXC1, MCM4,
NCBP1, CHAF1B, PSMB1, NPRL3, ZNF274, TNR, DDX24, ARL6IP5, RPL19, HSPA1B, CSE1L, SEC62, AASDHPPT, CDK1, ARPC4, BCR, TMF1, RIGI, USP11, PIAS1, MAEA, PSMC1, USP36, TRPM1, STUB1,
PPA2, HNRNPH2, DUSP15, HNRNPUL1, FLNA, CSF2RB, PRKAR1B, GCN1, NDUFB8, DPP3, PELO, PTGES3, SCML2, RPS26, AP4M1, UBTF, GTF3C3, TRAP1, ATAD3B, PFKFB3, SLC25A6, LAGE3, XRN1, SLC5A6, IRAK1,
FHL2, DIMT1, SINHCAF, MAP1A, RPL37, NCBP2, TM7SF2, H2AC20, AKAP9, CYBA, PLOD3, HELLS, MXI1, SPIB, TIMM22, VAPA, EXOSC5, MAPRE2, SEC61B, H2BC17, PGD, SDF2L1, HDAC1, NGB, FANCD2,
GSK3A, ARRB2, MAPK14, PRDX5, GNL1, SPATA31E1, ENO2, MNT, DENND3, YWHAB, ERO1A, SNX19, SLC22A4, CYC1, ETV6, HOXA10, RRP9, DIRAS2, SMAD4, UBL3, ARID4A, TULP3, GOLGA5, PSMA1, SDHA,
FPGT, LGALS7B, PADI2, ABCB9, RSU1, MRPS22, SUFU, POLR1D, MRPL14, FN1, TCF12, ECSIT, NME1, TRIM33, MYBBP1A, MCTP2, ZNF740, CEBPZ, ZMPSTE24, RPP30, HOXA1, PALD1, IER5, TMOD2, MSH2,
HARS1, PPT2, IL16, MAGEB10, CSTF3, RPS20, RFC2, NUP98, PHLDB2, RNASET2, AKR7A2, HUS1, SRSF2, VPS29, PEX1, MAPK13, LONP1, TLL2, ZBTB17, HASPIN, NDUFS6, TRMT1L, GYS1, TNS2, PKN1,
ARHGEF2, AXIN1, TMEM187, CHTF18, DDX3X, ARHGEF7, TXLNG, OAZ1, MRPL40, LANCL1, RRAGA, ZNF541, COX4I1, ATP1A1, RPL8, TRRAP, CNOT11, IDH3G, RPS5, RFX7, CALCOCO2, BTN2A1, DDX47, MAGEF1, FAF2,
BCKDHA, ZNF354B, NDUFB3, WDR46, ZC3H7B, CIRSR, KIAA0319, PSMC5, RABGEF1, ASF1B, YWHAH, SLC2A6, MAP3K7, PEX16, FADS3, SLC7A1, RANBP3, TNPO1, ELL, TPH1, ADIPOR1, SAV1, IGF2BP1, UBL5, GNA12,
KPNB1, GPR158, CSMD2, SUPT16H, EHMT1, PSMC6, BTD, BRD8, NXT1, NFKBIB, YBX3, GINS1, POLR2B, IPO4, PPME1, SRP54, GCFC2, MYOD1, SLC39A8, LIN7C, BLZF1, RAD51AP1, DDX20, ACAD8, DPM2,
U2SURP, BIRC6, DMAP1, PEX6, MBNL1, RPL26L1, STX10, ERCC6, ALDH18A1, ENTPD7, ACTG1, PTPN1, POLG, DCAF11, PTBP1, MYO18A, KCNG3, SUGT1, CDC26, DDX5, STOML2, KPNA4, SACS, NDUFAF3, DMAC2L,
SLC43A1, NPRL2, AURKA, FLOT2, SHANK1, NPC1L1, CR2, SLC25A13, OPA1, AMD1, CLCN6, PDK1, SERP1, MAPK11, RRP1B, CCM2L, EMC8, RPS13, CH25H, SMARCA5, ABT1, H2AC4, TEF, CDV3, P3H1,
ATF6, HNRNPA2B1, ACTR1A, TPP2, SNIP1, L3MBTL1, ALKBH1, PSD, RECQL, POLR2A, POLR3G, MED12L, CNOT9, CD79B, CES2, HSPB1, STXBP2, ARG1, RPL18, SLC12A2, CNTN2, COPS7A, RAB3GAP2, PWP1, CAVIN1,
SLC39A6, ATP5MF, EIF3K, STK17B, TFDP1, MIPEP, NCAPG, MAPK12, CHCHD3, PLA2G4A, RTN3, POLR1H, TLE3, GDAP1, RPS2, GTF2I, NOMO2, PPP1CC, FASTKD1, MYCBP, NUP62, VPS52, EEA1, GRK6, TMPO,
LY86, LSP1, ASB1, MCCC2, PTP4A1, NUP88, ZNRD2, FBXW8, ASPM, RAPGEF6, NAA38, SCAND1, MAGI1, SRP68, RNF130, H2BC14, RALGAPA1, XK, RPL34, USF1, FXR1, VPS26A, SCO1, SPAG5, GTF2H1,
DYNC1H1, TYK2, CDC42EP1, XRCC6, IQCE, EPM2A, BCKDHB, BICRA, PTGES2, MCM5, CNTN5, SUPT5H, PTDSS1, PPP1R12A, GABPA, RUVBL1, CNPY2, ELFN1, RBBP8, MLX, GNB1L, IFNGR1, FXR2, OBSCN, RPL5,
MAN2A1, H2AC14, CHD4, PSMD2, SRM, NID1, ZNF544, NDUFC1, PARG, SP4, GABBR1, TF, GALNS, NDUFB5, RFC4, DENND6B, TAF1, TMSB4X, ZNF35, SH3BP4, RAD54L, RCL1, VDAC3, CDKN1B, WDR5,
NFAT5, GPSM3, NRDC, LRPPRC, VASP, GDE1, IVNS1ABP, CCT3, TOP2A, ERLIN1, VGF, H2BC11, MAT2A, KALRN, POLR3K, RPN2, SREBF2, GTF3C1, ATM, CDC25A, PSME3, DDX41, MTHFD1, ACTR3, CYTH2,
MOGS, ABCB6, UBXN8, ARPP19, DDX52, TIMM9, SLC2A8, TRABD2A, POLR1B, PAK2, FRMPD4, KANK2, RNPS1, PDE6D, SHOC2, UBE3C, BTBD1, TCP1, ULBP1, RPL32, STAM, RPS19, APBA3, DNAH8, PREX2,
ZFHX3, HSPH1, NDUFA5, ZNF586, FKBP11, YIF1A, BSG, CCT4, CDK6, GTF3C2, ADGRE5, MYO5C, ALOXE3, RFX5, RPL35, SMC6, HSPE1, ATP6V1D, HMMR, KIF20A, CALR, CALM1, PLA2G4B, SPATA31H1, CNMD,
USP10, AMMECR1, DYNLRB1, SDF2, H2AC6, ZNF7, USO1, ATG12, KHK, PKIA, SLIT2, TGIF2, RPS21, TRIM21, MAP2K5, GSTO1, COPG1, CDC6, RPS27L, MOCS3, CLIP2, GLRA3, H3-3A, SSR4, NDUFS1,
PPP6C, PA2G4, CDKL3, PLOD2, RSL24D1, CYTH4, RAD9A, TCF3, PCYT1A, DEGS1, MAP3K1, CEPT1, NR1D1, BRD10, HMBS, HSP90AB1, SNRPF, F11R, RPL27A, TPT1, RAF1, MIDEAS, PSMD7, ZNF142, KPNA2,
PSMD14, DNAJB12, ENOPH1, UBXN1, UQCRC2, NUP153, PSMC3, SAE1, SNRNP200, PRG4, NAGPA, MRTO4, ZFAND5, SARS1, PSMC2, TPD52L2, H2BC21, ACOX3, HUWE1, PLA2G6, ELP1, ATP5PO, HSPBP1, EPC1, DNAJB6,
BAHCC1, RBMS2, RASGRP2, AHCYL1, IPO7, SHE, NDUFA8, MKRN1, PSMB4, DUS4L, MAST4, LAMP1, TSC2, CCT6A, MAPK7, AIFM1, THOC1, XPO1, NAGA, SCD, TRAK1, RPRD2, FERMT3, IFNAR1, CAD,
KITLG, PREP, NAIP, GNPAT, NDUFB4, SEPTIN5, SPAG6, COPS5, PLIN3, EXO1, HSP90AA1, RARS1, KHSRP, PFDN6, CTNND1, GADD45A, IDH3B, NAV3, THAP12, DR1, NAGK, POP4, ARID5B, LATS1, NPR1,
HIRA, PSMB5, FPGS, PRRC2A, TBC1D9B, DARS1, NAPA, SCO2, ZBTB48, DMTF1, PDCD10, NUP133, RAG1, ARFRP1, IL10RB, ZNF230, RLN2, DCAF8, DNAJA3, FOSL2, HK1, PYCR1, PABIR2, ASH2L, CFAP91,
RPS6KB1, XYLT1, TP53, H1-1, WDR4, PPP2R1B, RPS6KA2, TM6SF1, PHB2, IL1B, NDUFA6, MATN4, UBA52, GMPPB, BAZ1B, ZDHHC3, PSMD4, CSF1, RCN1, TUBGCP2, UBR2, SPEG, HOXB5, PSME4, DBP,
TIMM8B, H2AZ1, FKBP2, PPP1R3D, PMPCB, ANAPC10, SPAG9, EIF2S1, ZNF85, QPCTL, BLK, CLCN2, LTA4H, GLT8D1, APBB3, EFTUD2, TCF19, UBAC1, NCOR1, PSMD8, CISH, STRAP, HNRNPU, ARSB, NR4A3,
HEBP1, DCTN3, SRD5A1, MRGBP, PCMT1, RPL15, DAP3, ABCB10, SRSF11, RFC5, LUZP1, YAF2, SNRPD2, PSMD10, CDK16, RAB8A, ARF4, RBM15B, LBX2, DPAGT1, PDK3, COIL, KIF20B, THRAP3, MYC,
TFAM, VAMP1, PDLIM4, NOP56, TRIM28, DPF3, DCTN4, CAVIN3, GNS, ITGAL, RUNX2, DOCK7, HMG20A, RGL2, SMAD3, GGH, RBL1, SEC31B, MAD1L1, HRH3, TUBG1, PARP3, TRIB1, BAG5, GEMIN2,
ADAMTS20, ABCB1, ATP5MC2, MSH3, PRKCSH, JARID2, IPO13, ZNF281, MTRF1, TBCE, GADD45B, SGPL1, SKP2, NABP2, E2F6, PLEKHF2, CENPV, IPO9, GEMIN5, NDUFA1, MKLN1, DPYSL3, C4A, GMDS, PSMB3,
IRF3, FZD10, FRY, TSPY2, SNX5, PIGF, JUN, AIMP2, BLVRB, ABCC4, TNFRSF18, MAFF, SART1, SYK, OGA, SRP9, GARS1, NUBP2, MXD4, IPO8, CACNG3, SUCLG2, HACL2, MBD4, MRPS12,
TIMM10, MMS19, RING1, CSPP1, ABI3, SRRM2, USPL1, POMT2, CEP170, POLD1, PSMA7, MOAP1, PYCARD, ARFIP2, CACNB1, FBXW7, CDK5RAP2, H2BC15, PEX11B, RAP2B, MIB1, CPSF1, MAT2B, KMT2A, XKRX,
POU2F1, SLC22A3, PDK2, CROCC, LDHA, HS3ST2, RBPJ, RBM10, ATP5F1B, CHD1L, PCGF6, REST, HNRNPK, ABCG1, CUX1, MPC1, CNOT4, HCFC2, CBFB, SP1, RGS16, ERO1B, CLEC11A, HIGD1A, CIAO1,
HDAC5, TRAPPC3, SQSTM1, TUBB4A, EXOSC1, UQCRFS1, INSM1, PLK1, LIPT1, NEK9, TRIM24, CIB1, KMT2D, ST6GALNAC6, CKAP4, SNAPC1, SH2D3C, EIF3E, PLA2G15, DNAJA2, RHEB, NUP93, UBE2K, PDS5B, GRHPR,
TTC4, COPG2, RAB11FIP5, PLEKHA5, ZC3H18, PHF6, PPIP5K2, CDYL, UBE2D3, CAMK2D, ACOT8, MAP3K5, AHNAK2, IL17C, SAP30, LRCH4, CEBPA, POLR3A, PPP2R3B, ETFA, KAT2A, MTF2, XPOT, ST13, USP4,
PYCR2, DIABLO, PSMA3, UCHL1, CBX3, SERTAD1, GCLC, AKAP8L, TRIM25, HERC3, MGA, NME2, ZKSCAN8, SREBF1, FBXO5, DDX51, ATXN10, TUSC2, ING1, FTSJ1, HNRNPA0, UXT, MAGOH, TOP1, PITX2,
PRMT5, PRKRA, MGAT2, CSNK2A1, IGBP1, NDUFS3, LZTR1, HDAC6, PALS2, PRPSAP1, NLRX1, GALC, PSMA4, YWHAE, MACROH2A1, AMOTL2, NDUFB6, MLH3, GFPT1, ZNF215, SNAPC3, SLC25A11, CEP55, TUBB6, TAGLN2,
EEF1G, RXYLT1, RNGTT, HNRNPF, NBR1, MAPKAP1, DDX17, AIFM2, FZR1, IL4R, MSH6, ADAM22, SYNE1, TUBA4A, RNF7, HLA-F, COPS2, LAMTOR5, MCF2L2, MT3, DNAJB9, MUC3A, GTF3C4, LMO7, SNRNP40,
KLF10, SCAMP3, PFN1, PPP1CA, POLD4, KDM5C, CFL1, RANBP2, PDLIM7, HADHB, CPSF2, SLC25A40, RPS16, AGPS, PRKDC, PMVK, EIF4H, FHOD1, SSR1, CORO1C, ELOVL1, HSPA8, PDSS1, KEAP1, SMYD4,
EP400, NUP54, ERCC3, TAF5L, RNFT1, BUD23, ZNF106, PKM, MED20, SGO2, SAMD9L, CSTF1, CUL5, ABCA9, TPR, LOX, LCN12, LRP1B, GINS2, RNH1, TRMT6, NDUFS2, PML, CUTA, PRPF4,
KNDC1, SUCLG1, HSPD1, KIF3C, AP4S1, RFC3, AZIN1, SMC1A, KAT5, NUCLEOLIN, ZNF593, HOOK2, PPP2CA, EHMT2, PER1, RIPPLY3, IKZF2, PIN1, NDUFB2, ZNF225, SLC31A1, SSBP1, GPN3, H4C6, PFKFB4,
C1QBP, SNRPA, PPIA, TRIM44, NPTX2, SETX, ALDH1B1, RPS29, RXRB, MADD, ATP2A2, FOSL1, RPS6KA5, RAB11A, PEX3, CLSTN1, ERBIN, CSNK2B, JRKL, SLC39A7, PRPF6, RPLP1, ACTL6A, RIDA, PSMG2,
TEAD1, SOX12, RPL31, ERC1, KARS1, OPHN1, SMARCC1, EIF3I, KIF15, COX7C, CD164, RRAS, SEC11C, TIMM44, PDZD2, GCDH, MFGE8, HIF1A, CYB561D2, TUBA1B, RBM39, GPR132, PFKP, CREBL2, PTPN14,
SMC2, XRCC5, LSM1, MAP4K5, ORMDL1, P4HA1, SRSF7, SERPINH1, AKAP10, SERPINI1, USP48, FOXP1, PTS, RAB4B, SH3RF1, PPP2R1A, KIF12, ALPK3, PCNA, POLR1C, MXD3, PRKAB1, MARS1, SIPA1L3, TKT,
EIF4E2, RAD50, CCT2, SQOR, SRPRA, DNAI1, FBL, ETF1, MMP15, RNF141, SUV39H1, PSMA2, PTOV1, ZZEF1, LNPEP, NONO, OAT, SNX3, IRS4, LSR, EEF1E1, RPS27A, TRIP13, SRSF5, YY1,
GTF3C5, MFAP1, TTC27, PARP2, MKNK1, COX7A2L, PDE4C, SRI, AGK, NDUFA2, LSM3, TUBA1A, ANXA2, RRM1, CTDSP1, ACTC1, H2BC9, LZTFL1, STYXL1, MCM3, PPIL2, TIMM8A, CCDC6, DDX10, XPO5,
AIP, PDHA2, RIF1, KPNA5, DNAJB11, MPHOSPH6, CRADD, GGT7, IFI30, KCNH4, TMPRSS11A, CD2AP, TSN, BUB1, PTPRF, DIP2B, PKN2, CTBP1, ARFGAP1, MICALL2, RBFOX2, MZT2B, FAM117B, TECR, CACYBP,
HNRNPDL, DRG1, ILK, IGF2BP3, ABRA, FRMD6, UBE2G2, UBA1, CTSC, AP4B1, MYO1D, EIF2S3, TENM2, HMGB1, B4GALT7, HSD17B4, ZNF174, GAK, MED17, PSAT1, FOXC2, SYPL1, NCOR2, COG5, TNFRSF21,
PPP3CA, KIF11, RLN1, GSK3B, XDH, NUBP1, CASP5, DGCR6, DEF6, TLR9, SDK1, SF3A1, RNF2, PHF20, ZFPL1, HDAC2, ZNF136, AFAP1, NFS1, TUT4, UBQLN1, PPA1, MMP8, TIMM17A, EEF2,
FZD5, TXN, MDH1, CREB1, RPS6, ELOA, TTC33, ETV3, HSD17B12, TAF2, GABARAP, H2AC13, PFDN2, CYTIP, PIGP, COPS3, TUBB3, SNRPD3, ATP5F1E, EP300, ACACB, MAP7D1, COX15, HSPA14, TNFAIP1,
MST1R, RBFA, CKS2, PRPS2, KPNA3, NDUFV1, RPN1, ABCA1, ZNF134, MFHAS1, MYO9B, BUB3, U2AF1, DHX15, DACT1, NRXN3, SLC25A1, PCNP, CACNA1G, CCT7, TEX2, CHRAC1, RPL13, DAXX, IER2,
CDC16, CDC25B, ATP5F1C, GNL3, CTR9, ABCB7, ATP2C1, DDX1, SSB, PNO1, MMP13, GRK4, SEC61A1, RPS25, USP1, CNDP2, TESK2, CASP7, KDM5A, YBX1, RAC2, FUS, PPP2R5A, NUDT6, MRPL53,
RAB1A, SGTA, APPL1, TM7SF3, SYMPK, SIGMAR1, PSMD5, OTUD4, EHHADH, SOD1, MAP2K7, CYP20A1, IQGAP2, RIPK2, AUP1, PTPRCAP, BARD1, APEH, STX16, TMED10, IQGAP3, FANCF, TPP1, RPL27, HNRNPC,
CPSF6, DDB1, VCP, ZBTB40, NOL7, DDX19A, DLX2, SBNO2, SPTLC1, STAG3, ACACA, IDH3A, MCM7, PIAS2, PUDP, CCN1, CHERP, ZNF703, SPTLC2, HSPA9, CAPZA1, RAB3A, PRKAB2, RIMS2, OCIAD1,
TBL2, RUNX1, SLC26A4, SLC2A4, PSMC4, RUVBL2, EIF4ENIF1, HAX1, DPM1, ARID4B, BPTF, PPP1R7, TMEM131L, UGDH, METTL1, SUPT3H, MUC5AC, H2BC13, TTN, ABCE1, MAPRE1, SCLY, WDFY3, FANCM, RNF4,
H2BC7, SMC4, DBI, WDR77, SLC25A12, UTP14A, PTPA, MT2A, ZNF121

Gene list: MAX
MYC associated factor X. The protein encoded by this gene is a member of the basic helix-loop-helix leucine zipper (bHLHZ) family of transcription factors. It is able to form homodimers and heterodimers with other family members, which include Mad, Mxi1 and Myc. Myc is an oncoprotein implicated in cell proliferation, differentiation and apoptosis. The homodimers and heterodimers compete for a common DNA target site (the E box) and rearrangement among these dimer forms provides a complex system of transcriptional regulation. Mutations of this gene have been reported to be associated with hereditary pheochromocytoma. A pseudogene of this gene is located on the long arm of chromosome 7. Alternative splicing results in multiple transcript variants. [provided by RefSeq, Aug 2012] (NCBI Entrez Gene Database, 4149)
Link: http://www.ncbi.nlm.nih.gov/gene/4149
